Organism: Mus musculus
Source: miEAA, miRTarBase mature

microRNAs (2):
mmu-miR-17-5p, mmu-miR-702-3p

microRNA set: Tceal1
